Disease: developmental and epileptic encephalopathy 38
Species: Drosophila melanogaster
Database: Alliance of Genome Resources disease annotations
Description: A developmental and epileptic encephalopathy characterized by onset of seizures between 4 and 7 months of age, severely impaired global development, hypotonia with poor head control, and visual inattention that has material basis in homozygous or compound heterozygous mutation in the ARV1 gene on chromosome 1q42.
Identifier: DOID:0080417
Synonyms: DEE38; early infantile epileptic encephalopathy 38; EIEE38; glycosylphosphatidylinositol biosynthesis defect 23; GPIBD23
Parent terms: is a early infantile epileptic encephalopathy; is a autosomal recessive disease; is a developmental and epileptic encephalopathy; is a Glycosylphosphatidylinositol Deficiency
Evidence codes: IEA electronic annotation

Associated genes (1):
- Arv1 (ACAT-related protein required for viability 1): implicated via orthology, IEA based on ARV1 (Hsa), ARV1 (Sce)
